Transcription factor: ZNF630 (zinc finger protein 630)
Species: Homo sapiens
Database: ChEA3 tissue library, fibroblast
Content: genes co-expressed with the factor in samples of this tissue

Co-expressed genes (300):
SLAMF6, SLC60A1, PDHX, BTNL9, ZNF764, EXPH5, CDKL5, FHIT, MGC2752, SLC36A3, LRRC36, ZNF736P10Y, DNAH17, ZNF713, RP11-390M11.1, GSDMA, TMEM40, CMB9-22P13.1, ATP1A4, CYP8B1, SLC52A1, KCNG4, AMD1P4, SCARF1, PTGES3L,
RP11-290I21.2, UBE2FP2, CTB-50L17.14, OLAH, RPL21P119, BDH1, MED18, RNASEK-C17orf49, CCDC27, LY9, CSMD3, TOMM7, MTND4P30, TAFA1, TBX6, AC074019.2, MRPL48, PLA2G2C, CYTH4, MINAR2, HSD17B13, RP11-461G12.2, ITK, CLNK, CDHR4,
ZBTB8B, CATSPERG, RP11-52B19.10, GRIN3B, RP4-701O16.5, SPACA9, RP11-77H9.1, SIGLEC8, ACACB, SLC19A4P, UNGP1, C5AR1, PLEKHD1, CYP3A43, FLJ42102, HAMP, RP11-44D5.1, CCDC144CP, GRHL1, PTK6, RP11-456A14.1, KCTD19, ATP5MF, FLG2, BCL2L15,
SPN, PIGR, CDH7, MT-CYB, STAP2, LRG1, CYP4F3, SVOP, MAP3K13, TLCD3B, FTLP3, TRPM3, TMPRSS11BNL, C1orf210, BEX3, SEC14L6, UBXN11, ITGAL, MRPS33, IZUMO2, FUT1, RPL21P131, STMND1, CEACAM8, UBA52,
ATF7IP2, RSPH3, RNF125, SULT2A1, KLHL35, NME6, RP11-58E21.1, EFHB, CA5A, CYP4B1, LYPD5, ZNF90, SPIRE2, CTC-454I21.3, TRMT10B, CARM1LP, RP11-208P4.1, ZNF442, INAVA, PDCD6IPP2, GEMIN6, TPSB2, RP11-597G23.1, OR51A10P, ZIK1P1,
P2RX5-TAX1BP3, TMC4, DCDC1, LRRC37A5P, POLR2J2, FCAR, NLRC3, FBXL18, RDH13, PDE1B, CIMIP5, NOS1, NWD1, TEX11, CIITA, PCDHA9, NUDT19P5, FBXO27, AAMDC, SLC19A3, C2orf92, LGSN, ASB18, COX18, UEVLD,
CHST12, BNIPL, HCAR1, GS1-259H13.7, CFAP92, C12orf60, TMPRSS4, DYDC1, ZNF785, ZNF583, UNC13C, FRRS1L, PAAF1, RP11-543F8.3, AC005042.1, AC006499.9, AC007322.5, AC008622.1, AC008641.1, AC008746.10, AC010154.2, AC010518.3, AC011380.1, AC012363.1, AC015818.6,
AC016734.1, AC017019.1, AC018902.1, AC022210.1, AC026449.1, AC055866.1, AC063956.1, AC063956.2, AC069499.1, AC073130.2, AC087499.8, AC098784.1, AC104581.1, AC105009.1, AL135842.1, AL138751.1, AL158839.1, AL162426.1, AL356135.1, AP001888.1, CH17-184J24.3, CH17-184J24.4, CH17-184J24.5, CH17-212P11.6, CH17-220P3.1,
CH17-220P3.2, CH17-220P3.3, CR759815.1, CR847794.1, CT476828.1, CT476828.10, CT476828.12, CT476828.13, CT476828.14, CT476828.15, CT476828.16, CT476828.17, CT476828.18, CT476828.19, CT476828.2, CT476828.23, CT476828.24, CT476828.25, CT476828.3, CT476828.4, CT476828.6, CT476828.7, CT476828.8, CT476828.9, CTD-2057D4.2,
CTD-3216D2.4, CYP3A137P, DASS-397D15.4, DASS-397D15.5, DEFA1B, DUX4L12, FAM197Y1P, GS1-388B5.8, GU182339.6, GU182343.5, GU182352.6, GU182354.3, GU182354.5, GU182358.3, HCG19P, HLA-N, IGHD1-1, IGHD1-14, IGHD1-20, IGHD1-26, IGHD1-7, IGHD1OR15-1A, IGHD1OR15-1B, IGHD2-15, IGHD2-2,
IGHD2-21, IGHD2-8, IGHD3-10, IGHD3-16, IGHD3-22, IGHD3-3, IGHD3-9, IGHD3OR15-3A, IGHD3OR15-3B, IGHD4-11, IGHD4-17, IGHD4-23, IGHD4-4, IGHD4OR15-4A, IGHD4OR15-4B, IGHD5-12, IGHD5-18, IGHD5-24, IGHD5-5, IGHD5OR15-5A, IGHD5OR15-5B, IGHD6-13, IGHD6-19, IGHD6-25, IGHD6-6,
IGHD7-27, IGHJ1, IGHJ1P, IGHJ2, IGHJ6, IGHV1-14, IGHV1OR16-2, IGHV3-37, IGHV3-52, IGHV3-54, IGHV3-65, IGHVII-62-1, IGHVII-65-1, IGHVIII-11-1, IGHVIII-22-2, IGHVIII-5-2, IGKV2-36, IGKV2-38, IGKV2-4, IGKV3-34, KB-1582A10.2, KRT18P53, KRTAP19-11P, MAS1LP1, MICG
